Therapeutic Target Database, clinical trial target

Drugs by highest clinical status
Phase 2: CB-839 (modulator)
Patented: PMID30273516-Compound-39 (inhibitor); PMID30273516-Compound-13 (inhibitor); PMID30273516-Compound-22a (inhibitor); PMID30273516-Compound-37 (inhibitor); PMID30273516-Compound-12 (inhibitor); PMID30273516-Compound-38 (inhibitor); PMID30273516-Compound-22b (inhibitor); PMID30273516-Compound-1 (inhibitor); PMID30273516-Compound-15 (inhibitor); PMID30273516-Compound-41 (inhibitor); PMID30273516-Compound-40 (inhibitor); PMID30273516-Compound-14 (inhibitor)

Function: Plays a role in maintaining acid-base homeostasis. Regulates the levels of the neurotransmitter glutamate in the brain. Isoform 2 lacks catalytic activity. Catalyzes the first reaction in the primary pathway for the renal catabolism of glutamine.
Class: Carbon-nitrogen hydrolase
Synonyms: L-glutamine amidohydrolase; Glutaminase, mitochondrial; GLS
Gene: GLS; GLS2
Target: Glutaminase (GLS)
